# NUP62

Organism: Homo sapiens
Source: miEAA, NPInter precursor

microRNAs (2):
hsa-mir-24-1, hsa-mir-320a
